Organism: Homo sapiens
Source: Harmonizome
protein subcellular localization evidence scores by manual literature curation

B4GALT1, SGMS1, HID1, TMEM59, AP4M1 (golgi trans cisterna; The Golgi cisterna farthest from the endoplasmic reticulum; the final processing compartment through which proteins pass before exiting the Golgi apparatus; the compartment in which N-linked protein glycosylation is completed. (Gene Ontology, GO_0000138))
TOP1 (replication fork protection complex; A protein complex conserved in eukaryotes and associated with the replication fork; the complex stabilizes stalled replication forks and is thought to be involved in coordinating leading- and lagging-strand synthesis and in replication checkpoint signaling. (Gene Ontology, GO_0031298))
RBP3 (interphotoreceptor matrix; A specialized extracellularc matrix that surrounds the photoreceptors of the retina and lies between them and the apical surface of the retinal pigment epithelium. The IPM has been implicated in several important activities required for photoreceptor function and maintenance. (Gene Ontology, GO_0033165))
MAP10, OR2A4 (mitotic spindle pole; Either of the ends of a mitotic spindle, a spindle that forms as part of mitosis, where spindle microtubules are organized; usually contains a microtubule organizing center and accessory molecules, spindle microtubules and astral microtubules. (Gene Ontology, GO_0097431))
PHKG2, PHKA2, PHKB, PHKG1 (phosphorylase kinase complex; An enzyme complex that catalyzes the phosphorylation of phosphorylase b to form phosphorylase a. (Gene Ontology, GO_0005964))
SNRPC (commitment complex; A spliceosomal complex that is formed by association of the U1 snRNP with the 5' splice site of an unspliced intron in an RNA transcript. (Gene Ontology, GO_0000243))
FKBP1A, RYR1, CASQ1, RTN2 (terminal cisterna; The portion of sarcoplasmic reticulum devoted to calcium ion storage and calcium ion release. (Gene Ontology, GO_0014802))
TCIRG1, ATP6V0A4, ATP6V0A1, ATP6V0A2 (vacuolar proton-transporting v-type atpase, v0 domain; The V0 domain of a proton-transporting V-type ATPase found in the vacuolar membrane. (Gene Ontology, GO_0000220))
BAX (mitochondrial permeability transition pore complex; A protein complex that connects the inner and outer membranes of animal mitochondria and acts as a pore that can open transiently to allow free diffusion of solutes between the mitochondrial matrix and the cytosol. The pore complex is formed of the voltage-dependent anion channel (VDAC), the adenine nucleotide translocase (ANT) and cyclophilin-D (CyP-D). (Gene Ontology, GO_0005757))
CENPA, ORC2 (condensed chromosome inner kinetochore; The region of a condensed chromosome kinetochore closest to centromeric DNA; in mammals the CREST antigens (CENP proteins) are found in this layer; this layer may help define underlying centromeric chromatin structure and position of the kinetochore on the chromosome. (Gene Ontology, GO_0000939))
SYT1 (chromaffin granule membrane; The lipid bilayer surrounding a chromaffin granule, a specialized secretory vesicle found in the cells of adrenal glands and various other organs, which is concerned with the synthesis, storage, metabolism, and secretion of epinephrine and norepinephrine. (Gene Ontology, GO_0042584))
ITGAV, ITGB5 (integrin alphav-beta5 complex; An integrin complex that comprises one alphav subunit and one beta5 subunit. (Gene Ontology, GO_0034684))
HRC, CASQ1, TRDN, ASPH, CASQ2 (sarcoplasmic reticulum lumen; The volume enclosed by the membranes of the sarcoplasmic reticulum. (Gene Ontology, GO_0033018))
SMAD2, FOXH1, SMAD4 (activin responsive factor complex; A transcriptionally active complex that binds to an activin response element (ARE) in the promoter of target genes, and is composed of two SMAD2 proteins, one SMAD4 protein and a Forkhead activin signal transducer (FAST) transcription factor. (Gene Ontology, GO_0032444))
SERPINA5 (protein c inhibitor-thrombin complex; A heterodimeric protein complex that contains protein C inhibitor (SERPINA5) and thrombin (F2); formation of the complex inhibits the serine protease activity of thrombin. (Gene Ontology, GO_0036028))
CCNK, CDK12 (cyclin k-cdk12 complex; A protein complex consisting of cyclin Kand cyclin-dependent kinase 12 (CDK12). Cyclins are characterized by periodicity in protein abundance throughout the cell cycle. Cyclin-dependent kinases represent a family of serine/threonine protein kinases that become active upon binding to a cyclin regulatory partner. (Gene Ontology, GO_0002944))
ITGAL, ITGB2 (integrin alphal-beta2 complex; An integrin complex that comprises one alphaL subunit and one beta2 subunit. (Gene Ontology, GO_0034687))
IL12B, IL23A (interleukin-23 complex; A protein complex that is composed of an interleukin-23 alpha (p19, product of the IL23A gene) and an interleukin-12 beta (p40, product of the IL12B gene) subunit and is secreted into the extracellular space. (Gene Ontology, GO_0070743))
NECAB3, LLGL1, TMEM59, ATL1, SMPD3 (golgi cis cisterna; The Golgi cisterna closest to the endoplasmic reticulum; the first processing compartment through which proteins pass after export from the ER. (Gene Ontology, GO_0000137))
MOCS2, MOCS1 (molybdopterin synthase complex; A protein complex that possesses molybdopterin synthase activity. In E. coli, the complex is a heterotetramer consisting of two MoaD and two MoaE subunits. (Gene Ontology, GO_0019008))
AQP1, BICD1, PI4K2A, TMEM229A (host cell part; Any constituent part of a host cell. The host is defined as the larger of the organisms involved in a symbiotic interaction. (Gene Ontology, GO_0033643))
IGHA2, IGHA1, JCHAIN, IGKV3-20 (monomeric iga immunoglobulin complex; A protein complex composed of two identical immunoglobulin heavy chains of an IgA isotype and two identical immunoglobulin light chains, held together by disulfide bonds, and present in the extracellular space, in mucosal areas or other tissues, or circulating in the blood or lymph. (Gene Ontology, GO_0071748))
SERPINA5 (protein c inhibitor-tmprss7 complex; A heterodimeric protein complex that contains protein C inhibitor (SERPINA5) and transmembrane protease serine 7 (TMPRSS7); formation of the complex inhibits the serine protease activity of transmembrane protease serine 7. (Gene Ontology, GO_0036024))
NUP153, NUP98, TPR, NTRK1, RANBP2 (nuclear pore nuclear basket; A filamentous, cage-like assembly on the nuclear face of the nuclear pore complex (NPC). In S. cerevisiae, Mlp1p and Mlp2p are two major components of the NPC nuclear basket. In vertebrates, Tpr is a major component. (Gene Ontology, GO_0044615))
VCAM1 (alpha9-beta1 integrin-vascular cell adhesion molecule-1 complex; A protein complex that consists of an alpha9-beta1 integrin complex bound to vascular cell adhesion molecule-1. (Gene Ontology, GO_0071065))
GRM4 (presynaptic active zone membrane; The membrane portion of the presynaptic active zone; it is the site where docking and fusion of synaptic vesicles occurs for the release of neurotransmitters. (Gene Ontology, GO_0048787))
NDUFAF5, TAMM41 (extrinsic component of mitochondrial inner membrane; The component of mitochondrial inner membrane consisting of gene products and protein complexes that are loosely bound to one of its surfaces, but not integrated into the hydrophobic region. (Gene Ontology, GO_0031314))
SAMM50 (mitochondrial sorting and assembly machinery complex; A large complex of the mitochondrial outer membrane that mediates sorting of some imported proteins to the outer membrane and their assembly in the membrane; functions after import of incoming proteins by the mitochondrial outer membrane translocase complex. (Gene Ontology, GO_0001401))
LNPEP, B2M (early endosome lumen; The volume enclosed by the membrane of an early endosome. (Gene Ontology, GO_0031905))
P2RX1 (external side of cell outer membrane; The side of the outer membrane that is opposite to the side that faces the periplasm of the cell. (Gene Ontology, GO_0031240))

Collection: COMPARTMENTS Curated Protein Localization Evidence Scores
